# PD137276

Organism: Homo sapiens
Source: Probes & Drugs

Targets (4):
- EGFR (epidermal growth factor receptor): covalent; biochemical pActivity 7.82; cellular pActivity 7.98
- JAK3 (Janus kinase 3): cellular pActivity 5.09
- ERBB4 (erb-b2 receptor tyrosine kinase 4): covalent; biochemical pActivity 8.22; cellular pActivity 8.22
- ERBB2 (erb-b2 receptor tyrosine kinase 2): covalent; biochemical pActivity 7.52; cellular pActivity 7.52
